Relations of Homo sapiens HIP1 in MSigDB transcription factor motif sets, through Pathway Commons

HIP1 has its expression controlled by LEF1; MEIS1; NF1; REPIN1; SP1; TFAP4; ZNF384.